hsa-miR-3972
Homo sapiens, Harmonizome dataset TargetScan Predicted Conserved microRNA Targets

Link: http://www.targetscan.org/cgi-bin/targetscan/vert_70/targetscan.cgi?mirg=hsa-miR-3972
Set type: microRNA
Association: target gene-microRNA associations predicted using conserved miRNA seed sequences
Measurement: association by computational motif search

Genes (292):
CHSY3, EIF2S1, FTSJ1, LRRC8C, SOS1, CDK14, ZFHX4, OSBPL11, AP1G1, PUM2, CCDC190, EML4, DYNLL2, EGLN2, ANAPC16, NDUFAF6, BACE1, LDB3, PROCR, LINC03042, PEX5L, CD302, ZDHHC22, NPY4R, SCARB2,
TAOK3, LY75-CD302, C12orf43, TMEM87A, PLCXD2, ABCA1, LZTS3, TOX, ZBTB43, KLF12, BTF3L4, RALBP1, ACTG1, PPP2R3A, OTUD7B, CDC6, LHX6, ZDHHC18, NTNG1, MCTP2, CBFB, MAT2B, DCLK2, PPP6R2, CLIC4,
PCDHA9, PCDHA6, ZBTB8A, PCDHA4, PCDHA7, PCDHA10, PCDHA8, PCDHA1, PCDHA3, PCDHA5, PCDHAC1, ETS1, SELENOT, PCDHAC2, PCDHA2, PCDHA13, PCDHA12, PCDHA11, ARHGAP24, MDGA2, MMP14, TRPM7, BNIP5, IQCC, NFAT5,
CCSAP, ARNT, CSMD1, SF3A3, SLMAP, SNX30, DENND6A, BTBD7, SP8, SIAH1, EFNA5, SYNJ2BP, ITGA10, CYLD, SAR1A, MSL1, RETREG1, DUOX1, PRR15L, NDST3, SCAMP5, MTA2, TCEAL8, BCL9L, FOXD1,
SHISA9, RALB, EHD3, RSKR, PGAP2, NAIF1, USP8, BCL7A, TRAF1, UHMK1, ZNF575, SLC6A6, PPTC7, ARID4B, NIPBL, RALY, SNN, RARB, HOOK3, ARL3, ZNF740, NLGN2, TMEM184B, HAPLN1, SATL1,
MED14, RAP1GAP, BCAT1, BRMS1, MALT1, FAM219A, PAFAH1B1, LRP4, DSP, DDI1, HARS1, SH2B3, PAX6, RIMS3, CAMKV, MARK2, BICRAL, CNOT3, COPS7B, MYOZ2, RAD23A, SLC38A12, HMGB3, NR2C1, SAMD10,
UNC13D, PPP1R14C, LYRM7, DNAJC14, CNNM3, CPLX3, SLC1A2, DUSP8, MYO5A, BCL6B, LIF, BNC2, SYNCRIP, MRC1, TYRO3, KDM6A, SYPL2, CSDC2, PTPN21, SPATS2L, FHDC1, KIFC3, CDIN1, MACC1, PDE1B,
HR, CYB561D1, GRAMD1A, PTPN14, RGS3, JAG1, ZFP91, NFYA, TMSB4Y, CNOT2, METTL9, ESCO2, TMEM233, AMIGO3, METTL8, MARVELD1, BSN, BTBD9, CEP44, WIZ, HIF1AN, TRIQK, SULF1, GPD1, KCNIP3,
ISLR2, TENM1, MARK4, ZBTB34, VASH2, MLEC, VGLL3, KMT2D, CRB2, REEP1, ESRRA, RIPOR2, IRF5, CLASP2, LRRC10B, FBXO28, YES1, SOX12, TMC5, NKPD1, SLC46A1, THRA, DCBLD2, LUZP1, PAK2,
RAG1, PHC2, SRRM4, MARCHF9, CRISPLD1, FECH, NFIB, TBC1D25, HNRNPA3, NCDN, LPP, GSG1L, ETV1, RAB14, SEPSECS, RPP30, RIMKLA, SHC3, PALD1, XKR6, KDM6B, ABCB9, MIDEAS, VWA1, FBXL7,
VAPB, ARHGAP31, TET2, ETS2, MYLK4, ILDR2, KCNAB2, TMEM229B, FBXO33, DCUN1D3, ANTXR1, RNF169, SCD, IL17RD, PTGIS, AAK1, CACNA1E, UBE2H, POM121C, GSE1, POM121, ZNRF1, CLMN, ALG10B, AMER1,
SLC7A6, NAV1, RIC8B, GATAD2A, CRPPA, CHST3, SHANK2, CPEB4, ZNF704, HYCC2, SMAD3, KIF3B, CSRNP3, PTCH1, RANBP10, HIC2, VASH1
